Organism: Sus scrofa
Source: Gene Ontology annotations
Aspect: molecular function
Evidence codes: IBA biological aspect of ancestor; IEA electronic annotation

Genes annotated directly (3):
- TATDN1 (TatD DNase domain containing 1): enables, IBA; IEA
- POLD1 (DNA polymerase delta 1, catalytic subunit): enables, IBA
- TREX1: enables, IBA; IEA

Genes annotated directly: enables, IEA (9):
- APEX1 (apurinic/apyrimidinic endodeoxyribonuclease 1)
- EXD2
- MRE11 (MRE11 homolog, double strand break repair nuclease)
- NME1 (NME/NM23 nucleoside diphosphate kinase 1)
- NME5 (NME/NM23 family member 5)
- NME7 (NME/NM23 family member 7)
- NME8 (NME/NM23 family member 8)
- RAD9A (RAD9 checkpoint clamp component A)
- REXO2

Further genes annotated to more specific terms (26):
- A0A5G2QJ65
- A0A5G2QRS4
- A0A5G2QVR3
- A0A5G2QYA5
- A0A5G2R5Q3
- A0A5G2R788
- A0A5G2RD02
- A0A8W4F6J9
- A0A8W4F6M0
- A0A8W4FAP3
- A0A8W4FBK5
- A0A8W4FDG2
- A0A8W4FG25
- A0A8W4FG58
- A0A8W4FH15
- A0A8W4FHZ5
- A0A8W4FLX7
- A0A8W4FN76
- A0A8W4FNM0
- A0A8W4FP87
- A0A8W4FPC2
- APEX2 (apurinic/apyrimidinic endodeoxyribonuclease 2)
- ISG20
- MEIOB (meiosis specific with OB-fold)
- POLE (DNA polymerase epsilon, catalytic subunit)
- POLG (DNA polymerase gamma, catalytic subunit)

GO term: 3'-5'-DNA exonuclease activity
Catalysis of the sequential cleavage of mononucleotides from a free 3' terminus of a DNA molecule.
Identifier: GO:0008296
Synonyms: 3'-5' exodeoxyribonuclease activity; 3'-5'-exodeoxyribonuclease activity
Parent terms: is a 3'-5' exonuclease activity; is a DNA exonuclease activity, producing 5'-phosphomonoesters
Child terms with annotated genes: single-stranded DNA 3'-5' DNA exonuclease activity (5); double-stranded DNA 3'-5' DNA exonuclease activity (25)
